# methylmalonic aciduria and homocystinuria type cblG

Organism: Mus musculus
Source: Alliance of Genome Resources disease annotations
Evidence codes: IEA electronic annotation

A methylmalonic acidemia that is characterized by megaloblastic anemia, lethargy, failure to thrive, developmental delay, intellectual deficit and seizures, has material basis in homozygous or compound heterozygous mutation in the MTR gene on chromosome 1q43 that causes an inborn error of vitamin B12 metabolism.

Associated genes (1):
- Mtr (5-methyltetrahydrofolate-homocysteine methyltransferase): implicated via orthology, IEA based on MTR (Hsa)

Identifier: DOID:0050733
Parent terms: is a Methylmalonic Aciduria and Homocystinuria; is a amino acid metabolic disorder
